Regulator: JUND (JunD proto-oncogene, AP-1 transcription factor subunit)
Organism: Homo sapiens
Source: RegNetwork

Targets (1550):
MIR5702, APOB, ZNF219, PCSK6, H2BC14, SLC9A5, AOC3, CACNA1E, WDR13, SERPINB10, FANCA, ADGRL2, NOS2, ENSA, TMEM255B, CIRBP-AS1, CEACAM21, NDC1, VWDE, ARG2, GBA1LP, RIF1, FABP5P3, CD79A, CCN2,
IL6, RILP, AOPEP, HS3ST3B1, MIR153-2, ZBTB7B, GCNA, PLEK, MAPK1, ARHGEF10L, CTNNA1, EBI3, ARIH1, KIF14, ORMDL3, BICDL1, DGKG, NF1, H2BC5, ATP6V0B, CYCS, CCL4, E2F6, PAXBP1, C8orf48,
SNORA48, VRTN, DNAJC21, H2AC6, TEX19, IFT57, CNTROB, ESYT2, SERPINB7, BCR, ELL2, ACTBL2, NEAT1, H1-5, AIFM3, MAP7D1, MYO3B, KICS2, TM4SF1, RAB37, C11orf86, APBB2, ICAM3, PATJ, LGALS7,
SGK2, BNIP3L, ANO3, RAB11B, MYL6B, SPATC1, PTPN4, SLC35E2A, CCSER2, LSP1P5, SULT1A1, PARP2, LINC00111, PLPBP, CCL20, S100A4, TUFT1, PLCG2, POLR1HASP, MTCH2, PSMC2, MT1G, DEUP1, LSR, DOCK9,
CD59, ITGAV, UBQLNL, PCDHGB1, ME1, AMIGO2, CXADR, ITGA5, NUBPL, MAN1C1, ATP5MC1, CLIP4, STK3, RAB5IF, MYO1B, CHST8, KANSL3, FAM43A, SPRR1A, MAGEA2, SFN, HSPA5, CTPS2, POLR2J3, STAG2,
RAB36, RIT1, C16orf54, CPED1, FAM131C, CLDN6, SGPP2, KCNN3, PTPRS, WDR81, HAMP, RHOBTB2, TM9SF1, AKR1C3, PPP2R5A, IL40, GSDMB, COQ10B, SCARF1, GJA4, MIR592, PDE4A, MMP10, YWHAG, GBA1,
SCAMP1, PDIA3, H2BC10, PMAIP1, HS3ST2, PDIK1L, ZNF547, P4HB, RCAN1, SNORD10, SRRM1, WEE1, CCDC70, PROK2, RIMS3, VTRNA1-2, SNORD74, STAT1, FAF1, KLHL40, ATP13A4, PTPN7, GSEC, ACTB, GMPS,
CTAG2, XIRP1, FLOT1, NHERF2, CTTNBP2NL, GAS5, TPM4, SSTR1, ABCC2, RB1CC1, OR8B3, ASB2, MIR330, LTB4R2, REXO2, ZDHHC2, LINC01124, RAB34, PIANP, ABCB4, ITGA7, CSTF3, PCOLCE, ITPRID2, GLYCTK,
ALOX12-AS1, CHST4, CTDSP1, ARL14, EMC9, AP2B1, TAF11, MYL11, UBALD1, LOC286238, RAB30, BPIFB2, SIX4, RPL13AP20, LRRC74B, DAB2, EYA1, ASH2L, RCL1, ZNF532, GPRC5C, DTHD1, UBQLN1, C15orf62, H1-1,
F3, TMEM121B, RAD1, HAUS5, STMP1, KRT4, TAF10, NFE2L2, KLHL21, IKZF3, NUCB2, BLMH, FGFBP1, ELOA-AS1, TNS1, EPS8L3, TFF3, PPM1A, SNORD43, CAPG, EPB41L2, HCLS1, LINC00641, SYTL2, POSTN,
ETV4, STX17, RMI2, DDAH2, RNASE4, GAGE2D, UBR4, ZNF593, MDC1, KCNK9, CLNK, H2AC16, EVI2B, GNL1, LINC00910, MDM2, ALDOC, LRG1, WNT10B, PSME1, THAP10, OR52B2, DYRK1A, CARD6, H2BC18,
H2AC1, CPB2, SEPTIN9, MOGAT2, USP3, MYL6, GRIN2D, STAR, CLASP2, SMO, FGFR3, ACTG1, HPN, SOX9, BCL2L2, OPA1, PCK2, PIK3CG, IPO4, RPL9, ADNP2, SLC6A8, SNCG, TLL1, MTRNR2L4,
CDH11, NR1D1, RXRB, EIF4A1, REEP3, NR0B1, ADARB2, DDR1, PIM2, HTATIP2, SNORD27, GLTPD2, H2AC4, CARHSP1, STOML2, KDM5B, TPM1, FNBP1, FOSB, ATP2A2, CYTOR, CD19, ANKRD30BL, RFPL4B, DCAF11,
IL7, LY9, H2AC17, MIR30A, ABCE1, BAZ2A, LOC285762, SPHK1, TRAF3, KIAA0319L, KATNB1, ANAPC15, SBK3, HOXD1, WNT2B, HVCN1, DYNLT4, HPCA, PRAME, RTN4RL1, ACSM3, WNT1, CD274, AZGP1, GTF3C1,
IER2, ADH6, TRIM55, GPR18, SLC3A2, MIR711, DRAP1, DEPDC4, LILRB1, MIR5008, H3C1, DMBT1, UBC, SELENOV, SRL, HPDL, DAGLB, DUS4L, FBXO31, GMPR2, LIPH, VIT, OVOL1, CCN1, RNF34,
LEPR, BIRC2, GRPR, CPEB4, LRPPRC, MSH5, HNRNPA1P10, CSTA, POU4F3, CC2D1B, SLC1A5, JRK, KY, PTP4A2, MYH9, QSER1, MIR29B2, CACNA2D3, APOBR, ADRA1B, LDLR, TESC, JOSD1, GADD45A, YAP1,
MIR1266, SDCBP2, AGR2, ARSG, KLLN, ANXA10, GSTP1, DTNA, MIR125B2, VGF, MXD1, ALS2, APOH, LORICRIN, PRR21, AQP1, TUBB3, SCYL3, P2RY10, RIPOR3, TMEM200A, ANG, RHBDL1, SRRM2-AS1, SNORD114-22,
MAPK9, ITPR1, PIGZ, PRDM1, CCL22, SNX20, EIF4E, SAMD3, IPCEF1, FAM177A1, PCGF5, SBK1, KAT6A, RBCK1, MYCBP2, WNT11, GAGE1, SLC24A2, CENPU, SNORD114-21, RPL3, KLF5, KPNB1, HCFC1, LMNA,
CYP7B1, MAT2A, SPMIP5, RABGAP1L, POU2F2, TRIM65, MALT1, RPPH1, SERPINE2, TCOF1, QSOX1, RAB3IL1, MIR139, RDUR, PRODH2, SHC4, CCND1, HMSD, ARRB2, NDRG4, FABP3, UCN2, SLC25A12, PTPRB, CMAS,
OR1E1, S100A3, ASCC2, GNA15, IRAG2, ARPC1A, BRICD5, ZBTB35, CHODL, MTTP, SLC35E4, SNHG3, CAMTA1, CITED1, KCNN2, RIPOR1, PAGE1, HOXD10, COQ8B, RO60, ALDOA, FLJ30679, TBC1D8, HNRNPR, ARID1A,
USO1, PPP1R15B, TINF2, CIC, SNORD114-20, PTMA, HNMT, STAT5A, FBRS, LY86, ABHD4, SCN8A, NPB, KYAT1, TCEA2, CAPN12, FYB1, PTP4A1, TTC1, UBXN11, SERPINB3, NECAB3, ISM2, PLEKHG6, EXD1,
DYNLL2, AGFG2, PTGER4, MGC12916, NUP42, RNF183, IRF2BP2, MIR29C, VIM, ZFYVE9, TNNI3, HSP90AB1, TLR1, FN1, GDF15, NOSTRIN, PSME2, NR4A3, SFTPD, CDKN1A, CXCL16, PGK1, CLEC4M, H2BC17, RDH13,
COG1, PROCR, GNPDA2, NUSAP1, IL5, EPCAM, PRKAR2A, ROCK2, MYEOV, CSF2, TUBB6, LYPD6B, RSPH14, CLTB, TRPV3, NCBP1, OLR1, PRSS53, EPS8, PRSS54, NLE1, G6PC1, EZH2, KAT7, PPARG,
TMEM114, SLC7A5P2, BRD2, RPL32, SEMA7A, EFNA1, DNAJA2, LINC02902, RAB26, CHL1, HNF4A, KDM3B, RAPGEF2, SUB1, TCF12, ARHGAP27, HERC5, GPX2, GJA1, MAP3K14, MBIP, SNORD83B, TENT5A, PAWR, PSMD3,
FDXR, STAP1, EDN1, SLC4A8, RIN1, PPM1K, TBP, PCMT1, STRN3, ZIM2, ZSWIM7, PPIP5K2, PCDH17, LINC01010, TRAPPC1, TNFRSF13B, MAPK3, ITGB3, PTN, MIR3117, MAGEC2, VAT1, ANK3, THBS1, GCSAM,
TLCD3B, RGS13, STK40, DVL2, TGM1, LIMS1, FABP1, ATG5, MIR4653, LINC01013, SERPINC1, BCAR1, NUP98, SULT2B1, PNN, SH3KBP1, STX16, KLC1, RHBG, TSPAN1, LUZP4, ZNF280D, SERPINB13, SIT1, CLEC17A,
KRTAP15-1, ZNF805, DNAJC27, POLD4, KRT72, IL24, RAD23B, STK17A, ZFAS1, KCNH3, SGSM2, ATF1, CLUH, DUSP1, FIBCD1, MTRNR2L2, HPCAL4, MIR203A, BHLHE40, ZFP36, GADD45B, RNF7, EAF2, ZCWPW1, TCF3,
MBNL1, LIMA1, KLK8, CD37, VAPA, CPN2, LARP7, RNASE1, ASPSCR1, BCL9, ATF3, MIR802, HPS5, OR6B3, RPP40, DLG3, BRIX1, TM9SF4, KRT8, CA4, GPCPD1, PLA2G2E, PRRC2A, ELOVL2, ICAM5,
KDM2A, CIP2A, OLA1, FOXA2, MIR9-3, ICA1, SNHG1, CD68, MAP4K5, STX12, MARK1, BCL6, RFTN1, IGFBP1, RNF31, DHRS2, GPRC5A, RBM39, TMEM131L, ZBTB11, PRR15L, ARID1B, SNORD26, DLGAP1-AS1, RNF44,
FOSL1, IL1RN, NPIPA1, PRMT5, MSC-AS1, SNORD62B, H1-6, RPS19BP1, VMA22, MRGPRF, GDNF, SHD, ACAP1, PDGFRA, SLC47A1, SCFD1, TGFBR2, SSBP2, CLIC1, LGALS7B, ATOSA, PTGS1, ASAP2, ADGRL1, CKM,
PSMG3, ADM, UBASH3A, H3C2, LMO2, H4C8, MGME1, H4C6, MICAL2, VAT1L, CPNE8, CXCL14, H2AC21, LTBP2, SERPINA1, ZYX, PTGS2, LIPC, SULT1A2, NTS, H2BC8, STX16-NPEPL1, PTOV1, ERBB2, SIRT7,
TNFRSF12A, PTGES, MIR132, UNK, TMEM216, TRAPPC2B, PAK6, PSME4, TAF15, NPTX2, BRCA1, SNORD62A, HSPB6, TLR10, GCLC, LGR5, AFAP1L2, RAB27B, MAPK10, CCL3, PPL, PPP1R15A, H4C5, ZFP36L2, PARD6B,
ANXA2, CSAG1, SNX16, TAL1, SNORD139, SERPINF2, PRKCB, ETFB, SHC3, CXCR4, SNORD25, SACK1H, LYZ, H2BC6, ZNF217, PLEC, PAK1, MYB, GTSF1, EIF1AX, CD34, SRCAP, STARD13, CAMKV, TRIM33,
ADAMTS16, ZNF175, NAXE, H2AC8, MYOG, H2BC7, BATF, LRRC32, MDP1, CCL4L2, FTL, H1-2, SMARCA5, ROCK1P1, APOM, H4C16, KIAA0930, LOC440028, MILIP, ENO4, GRIA1, VAMP5, RPS29, TEX15, TEAD1,
SRXN1, HCFC1R1, HEPH, LSP1P4, ZNF574, CHRNG, TM4SF5, CTSH, SASH1, MNT, PRAME-AS, MIR203B, PALS2, MIR124-2HG, AIF1L, DUSP4, UMPS, H2BC21, LAT, PRPS1, GAGE2B, MIR661, ZNF587, CHMP3, TUBA4A,
TOPORS, AJUBA, DLK1, ARL4A, HNRNPA3, OR8G1, MALAT1, COL7A1, ERBB3, EIF3J, SPRED2, S100A10, CLDN9, TMEM39A, ANAPC5, EEF1A1, ESYT1, CCL3L3, PLCL2, LONRF1, PDE4DIP, SERPINB2, KRTAP4-1, SAMSN1, CCNB1IP1,
AHSG, DKK1, SALL1, CARS1, GAST, GATA1, NCKAP1, MZT1, LDB3, LRRC74BNL, MIR4743, PLEKHA6, BCOR, EFTUD2, LRRC27, SFTPC, PPIL2, PRX, THOC6, ATP9B, TFPI2, OR4C45, ITGAX, MIDEAS, PORCN,
NISCH, NEDD4L, EWSR1, RBPMS-AS1, ABCG5, PLEKHG4, SPATA2L, NR0B2, NPR2, VDR, CTCFL, MIR22HG, OR1E2, PMF1, MAP2, MIR3614, ARHGDIA, N4BP3, BTK, DSCR4, RPL12, TMPRSS13, GPR132, EPS8L2, MIR4665,
LPAR6, FXYD1, PIK3R5, ST7L, KLF12, MYO16, SULT2A1, ANOS1, GTF2H1, DPEP1, SEMA5A, KCTD20, CLTC, EPS15, GABARAPL2, VASP, AMN, NOD2, ZC3H12A, NMT1, HMGA1, H2AC14, ACADVL, SP5, SMAD4,
APOL4, C19orf33, VCX3B, DDX10, NQO1, CMSS1, LRRC8A, YPEL4, LRRN4CL, NOTUM, HIC1, GOLM2, PICART1, SLC39A5, CXCR3, SEPTIN4, ITGAL, DEPP1, CPA6, RBPJL, H2AC20, NEK6, NOL4L, ITGB1BP1, NGF,
CD55, MEIOB, NINJ2, KRT80, AQP4-AS1, GPR108, LINC01101, RELT, SHOC2, H3C11, PTEN, COPS5, ZNF335, RBBP7, SEMA3F, LEAP2, ASB9, MIR22, H1-4, GNAT2, OSBPL10, PTGIR, SULT1A4, RSKR, ADH1B,
FAM180A, POLR1H, PICK1, GIGYF2, BEST2, MAGEA3, APP, NQO2, KCNK10, LAMA3, RPP14, CD70, DMPK, SPRY3, TRPC5, H4C13, ANO1, NKD1, GAPDH, MST1P2, POLR2H, BRD8, SNORA74B, ZC3H10, SMARCB1,
ATXN7L1, NOP53, TPRG1, TBX5, NPAS4, PCDH10, CA5A, TNFRSF9, RNF166, ADORA1, SP7, SMG6, MRTFA, ESR2, TNFAIP1, BLK, INO80C, FGL1, SRPK2, PSMC1, MIR212, LINC01216, HOOK2, IRF8, PPP1R13L,
PCK1, IGF2, STX10, TTR, RBP4, PGM5, QRFP, TRMO, LBH, ID1, SYNPO, TMEM40, RRAGD, LOC284950, KLF15, ATP2B1-AS1, H3-3B, MLLT11, LINC01126, ZKSCAN2, ABHD17B, UBE2H, GPR65, HDAC3, SLC40A1,
TIMP1, RAET1E, CSNK1D, VPS13D, MIR548Z, H2AC7, MIR4260, USP20, STAU2-AS1, NR2F1, WDR74, ADRA1A, SMAD3, ZGRF1, ZNF543, ASB5, WDR82, SNORD83A, ZNF460, STX5, CDC5L, DXO, CCR4, ESS2, SLC67A1,
SCLY, SEMA3A, GOLPH3L, IQCN, PRDX2, SYNGAP1, FUT8, GPR55, NFE2L1, PPP2R5C, IL2RG, CEACAM1, MAP2K3, OPTN, H3C6, TMEM265, MTHFSD, YDJC, HSH2D, DSCR8, SHISA9, LINC01011, NKX2-8, LAD1, BCL9L,
ATP1B1, WWOX, SERPINB5, ZNF595, SFRP4, H4C14, EGR1, MIR3661, SLC34A2, EPO, GASK1B, FAM174C, BIN2, THADA, NUDT8, SNX5, CD40LG, LSP1, DYNC1H1, EPCIP-AS1, SLC22A2, NRAP, BACH1, GTPBP2, MIR4281,
FOS, HBP1, MPV17, DENND1C, H1-3, ROM1, FOXF1, NUAK1, RHOB, PRAF2, MTRNR2L1, GKN1, LHX6, RPL24, DUSP22, GRHL3, PFN1, RHD, TENT5B, HOXB9, RPL36A-HNRNPH2, RGS12, TP73, IQANK1, PUSL1,
GFM2, PLAUR, FANK1, NUP153, FUT2BP, TNXB, CD79B, P2RY11, PPFIA4, DNAJC30, P2RY6, KCNMB2, CRYBG1, MEN1, FADS3, MMP3, RGS1, NUP214, HNRNPA0, MAGOHB, RBPJ, FBXO33, GPR15, SLC16A3, LRFN1,
SFRP1, PDGFRB, NAP1L2, KLF1, CLCA2, FLI1, CERK, SLAMF9, MIR578, JDP2, C2CD2, ANAPC10, KIF5A, LOC100132078, CEBPB, CRABP2, COL5A1, TIPRL, WHR1, TPPP2, C2CD4B, ZNF703, PIM1, NOTCH3, HSD52,
SLC13A3, IVL, MACC1, MYO7A, NUDT18, MRPL48, SLC26A1, RNF115, KMT2B, SPI1, ZXDB, DOK3, RPL36A, HECW2, TRPV1, ING4, PTPRR, CDH15, PKP1, AIG1, SPN, MMP9, LCE3A, HELZ, ZC3H4,
APTX, ALS2CL, PLEKHM2, OR1Q1, GPR68, SPTBN4, FDFT1, KLK9, H2AC12, TMEM37, ASPRV1, GAN, ST8SIA6, SLC41A2, CXCR5, SLC4A1, SMCR5, CSRNP1, S100A2, ICAM4, ESR1, H4C9, UCKL1, HECTD2-AS1, IFT20,
DUSP9, IER3, H3C4, ANXA1, NBPF1, SKAP1, PALS1, STX6, ECD, CARD8, RCC1, ACAD9, EIF3B, ZNF341, TTC31, MYL1, LINC01845, CPVL, CEMIP, PCDHGA4, CCL5, PSMC6, COL4A2, CCR10, TINAGL1,
NSD2, SDF2L1, GAGE12F, PCSK5, DHRS1, LIFR, SOX4, TRNP1, CCDC116, SNAR-F, NEK3, FZD2, AGR3, MIR4322, TRIB1, ME3, CASZ1, PICALM, MT2A, ATP8B1, POFUT3, HLA-DPA1, TYSND1, CNDP2, CTU2,
PLEKHH3, H4C2, POR, PXT1, MYBPH, H4C4, ZC4H2, IL20RB, MIR1247, ANKRD1, DDIT3, TUBB4B, PRC1, ATF4, YTHDC2, PASD1, PGCKA1, IL3, UTS2, HTR3A, TGFB1, ISLR, FOSL2, TMEM126B, BUD31,
SMARCD2, ZNF207, SERPINE1, SNORD17, PDE8A, AFMID, CD7, CAPN2, KDM3A, GAGE2C, NFE2, ENPP2, MIR4435-2HG, CLCF1, NUDT3, MIR632, NFKBIA, TSPAN31, CBX5, KRT16, CAPS2, C12orf57, MEF2C, OSER1, PPP1R9A,
AGT, RPS6KA6, ZNF771, RBM42, MTMR11, SPRED3, ZNF184, INSIG2, MMP7, HES4, MYO1E, LZTS1, UBXN4, EML4, MFSD11, FOXO3, PHLDA2, PECR, PTH1R, CAST, RTN2, BRAF, SERTAD1, SLC38A3, ATXN1,
VGLL3, PLD1, ZFYVE27, SLC50A1, MTF2, KATNIP, EML2, SELL, IL11, GARIN2, SOS2, DNAH14, TKFC, NLK, TOR1AIP2, ASL, ACAP2, CCNG1, ECE1, ALDH3A1, STAT3, PEX11A, BIN3-IT1, ADGRF2P, RARG,
RTN4, KCNJ4, PRMT1, TNXA, RASAL3, STAT5B, UBAC1, SREBF2, IRF4, MIR4479, FERMT3, CLU, H3C7, COP1, KHNYN, MTRNR2L8, SPRED1, SPON2, LINC02908, RTN4RL2, TTC22, C6orf62, CCR7, GPR183, MAD2L1BP,
LMNB2, PHKA1, PLP2, FGF16, HTRA1, IRF6, GABARAPL1, GATA4, GAGE4, SNORA67, TAF4, RPS4X, PLAT, CORO1A, MYO1G, BPIFB4, PUM3, ANKRD28, AKR1C1, P2RY8, HLF, NOP9, MIR3165, UNC45B, H2BC12,
JUND, RASSF1, WWC2, XYLT1, S100A8, MAPK8, AHCYL2, TRAPPC6B, CIRBP, NEK2, GDPD3, ZBTB32, SERPIND1, DENND1A, NDFIP2-AS1, PPP2R1B, ITIH2, TBC1D17, FAXDC2, RARA, MIR1253, SOAT2, BEND6, TKTL1, C6orf47,
MAFG, PITPNM2-AS1, RFFL, ECPAS, TRIM73, SLC4A4, TRAF2, ANXA3, FUT6, ZMYND8, ABCF3, HSPA12A, CHI3L1, H4C1, STBD1, LINC01270, NOP56, GBP4, CLOCK, SMARCA2, GNAZ, TPD52L2, PRECSIT, MAGEA12, GSPT1
